Organism: Homo sapiens
Source: Enrichr library Rummagene signatures
Set type: gene sets mined from supplementary tables of open-access papers
Resource: https://rummagene.com/

Labelled down (40):
TUBGCP6, MAP2, ENKD1, SAXO6, CEP76, CEP192, CEP41, TUBG1, MZT2A, CEP85, TUBGCP2, POC1B, CIBAR1, CEP120, ALMS1, CEP44, DZIP1, TUBGCP3, TUBA3C, SPATA6, CEP57, TUBGCP4, MZT2B, ODF2, CEP78,
CEP63, HSPA1A, LDHA, CEP112, TUBA3D, CEP70, YWHAZ, ANKRD26, CETN2, EDC4, CEP19, CCDC171, CEP164, POC1A, CEP135

Gene set: PMC6627235-EMBJ-38-e101082-s005.xlsx-Proteins DOWN STIL-KO-Protein Symbol
Study: PMC6627235
